Gene set: EPI-2476-1 (DACH1)
Species: Homo sapiens
Database: Harmonizome dataset NURSA Protein Complexes
Set type: protein complex
Association: protein-protein complex associations by identification of protein in complex recovered using IP-MS
Measurement: protein complex by immuno-precipitation followed by mass spectrometry

Genes (74):
- ACTG1 (actin gamma 1)
- AHRR (aryl hydrocarbon receptor repressor)
- CCAR2 (cell cycle and apoptosis regulator 2)
- CCDC102B (coiled-coil domain containing 102B)
- CDKL4 (cyclin dependent kinase like 4)
- DCD (dermcidin)
- DDX5 (DEAD-box helicase 5)
- DOCK3 (dedicator of cytokinesis 3)
- DRD1 (dopamine receptor D1)
- DSP (desmoplakin)
- EEF1A1 (eukaryotic translation elongation factor 1 alpha 1)
- EPRS1 (glutamyl-prolyl-tRNA synthetase 1)
- EXOSC10 (exosome component 10)
- EXOSC2 (exosome component 2)
- FER (FER tyrosine kinase)
- FLNA (filamin A)
- GALNT18 (polypeptide N-acetylgalactosaminyltransferase 18)
- GAPDH (glyceraldehyde-3-phosphate dehydrogenase)
- GTF2I (general transcription factor IIi)
- HNRNPK (heterogeneous nuclear ribonucleoprotein K)
- HNRNPU (heterogeneous nuclear ribonucleoprotein U)
- HSP90AB1 (heat shock protein 90 alpha family class B member 1)
- HSPA1A (heat shock protein family A (Hsp70) member 1A)
- HSPA1L (heat shock protein family A (Hsp70) member 1 like)
- HSPA5 (heat shock protein family A (Hsp70) member 5)
- HSPA8 (heat shock protein family A (Hsp70) member 8)
- HSPB1 (heat shock protein family B (small) member 1)
- IGSF22 (immunoglobulin superfamily member 22)
- JUP (junction plakoglobin)
- KHDRBS1 (KH RNA binding domain containing, signal transduction associated 1)
- LMNA (lamin A/C)
- MAD1L1 (mitotic arrest deficient 1 like 1)
- MARS1 (methionyl-tRNA synthetase 1)
- MATR3 (matrin 3)
- MED23 (mediator complex subunit 23)
- METTL3 (methyltransferase 3, N6-adenosine-methyltransferase complex catalytic subunit)
- MKI67 (marker of proliferation Ki-67)
- MTREX (Mtr4 exosome RNA helicase)
- MYH9 (myosin heavy chain 9)
- NAT10 (N-acetyltransferase 10)
- NDRG1 (N-myc downstream regulated 1)
- NOP2 (NOP2 nucleolar protein)
- NPM1 (nucleophosmin 1)
- NUCLEOLIN (nucleolin multifunctional protein)
- NUMA1 (nuclear mitotic apparatus protein 1)
- PCBP1 (poly(rC) binding protein 1)
- PCBP2 (poly(rC) binding protein 2)
- POLR1E (RNA polymerase I subunit E)
- PRPF19 (pre-mRNA processing factor 19)
- PTBP3 (polypyrimidine tract binding protein 3)
- RASEF (RAS and EF-hand domain containing)
- RBM25 (RNA binding motif protein 25)
- RBM26 (RNA binding motif protein 26)
- RBM39 (RNA binding motif protein 39)
- RPL10A (ribosomal protein L10a)
- RPL13 (ribosomal protein L13)
- RPL7 (ribosomal protein L7)
- RPL8 (ribosomal protein L8)
- RPS3A (ribosomal protein S3A)
- RPS4X (ribosomal protein S4 X-linked)
- RUVBL1 (RuvB like AAA ATPase 1)
- RUVBL2 (RuvB like AAA ATPase 2)
- SYDE2 (synapse defective Rho GTPase homolog 2)
- TCOF1 (treacle ribosome biogenesis factor 1)
- TOP2A (DNA topoisomerase II alpha)
- TOP2B (DNA topoisomerase II beta)
- TRIP13 (thyroid hormone receptor interactor 13)
- TUBA1C (tubulin alpha 1c)
- TUBB (tubulin beta class I)
- TUBB4B (tubulin beta 4B class IVb)
- UBC (ubiquitin C)
- UBQLN1 (ubiquilin 1)
- VIM (vimentin)
- ZEB1 (zinc finger E-box binding homeobox 1)
